Meier-Gorlin syndrome
Homo sapiens, Enrichr library Jensen DISEASES

Set type: genes associated with a disease
Resource: http://diseases.jensenlab.org/

Genes (13):
ATRIP, BMP5, CDC45, CDC6, CDT1, CEP63, GMNN, KAT6B, ORC1, ORC3, ORC4, ORC6, RNU4ATAC
